histidine phosphotransfer kinase activity
Saccharomyces cerevisiae S288C, Gene Ontology annotations

Serves as a phospho-His intermediate enabling the transfer of phospho group between a hybrid kinase and a response regulator.

Identifier: GO:0009927
Parent terms: is a protein kinase activity; is a molecular transducer activity
Aspect: molecular function
Evidence codes: IBA biological aspect of ancestor; IDA direct assay; IEA electronic annotation; IMP mutant phenotype

Genes annotated directly (2):
- SLN1 (histidine kinase): enables, IDA PMID:12455952; IMP PMID:12455952; IBA
- YPD1 (Ypd1p): enables, IEA; IBA
